Organism: Homo sapiens
Source: Harmonizome dataset GO Cellular Component Annotations 2015
Set type: cellular component

Genes (48):
- UCN (urocortin)
- KCNC3 (potassium voltage-gated channel subfamily C member 3)
- RAB5A (RAB5A, member RAS oncogene family)
- CCL2 (C-C motif chemokine ligand 2)
- NPFF (neuropeptide FF-amide peptide precursor)
- RGS10 (regulator of G protein signaling 10)
- SLC32A1 (solute carrier family 32 member 1)
- FSTL3 (follistatin like 3)
- BIN1 (bridging integrator 1)
- GPER1 (G protein-coupled estrogen receptor 1)
- ITGA2 (integrin subunit alpha 2)
- UCN3 (urocortin 3)
- DMD (dystrophin)
- MOB2 (MOB kinase activator 2)
- CHRM1 (cholinergic receptor muscarinic 1)
- KCNC4 (potassium voltage-gated channel subfamily C member 4)
- CDH8 (cadherin 8)
- DLG4 (discs large MAGUK scaffold protein 4)
- PACSIN1 (protein kinase C and casein kinase substrate in neurons 1)
- VAMP2 (vesicle associated membrane protein 2)
- KCNA1 (potassium voltage-gated channel subfamily A member 1)
- KCNIP3 (potassium voltage-gated channel interacting protein 3)
- SEPTIN7 (septin 7)
- GOT1 (glutamic-oxaloacetic transaminase 1)
- CHRM3 (cholinergic receptor muscarinic 3)
- DRD2 (dopamine receptor D2)
- MME (membrane metalloendopeptidase)
- SNCG (synuclein gamma)
- SEPTIN6 (septin 6)
- CRHBP (corticotropin releasing hormone binding protein)
- SLC9A6 (solute carrier family 9 member A6)
- TANC1 (tetratricopeptide repeat, ankyrin repeat and coiled-coil containing 1)
- VTI1A (vesicle transport through interaction with t-SNAREs 1A)
- MACO1 (macoilin 1)
- ATP6V0D1 (ATPase H+ transporting V0 subunit d1)
- KCNA2 (potassium voltage-gated channel subfamily A member 2)
- CDH1 (cadherin 1)
- SRI (sorcin)
- FKBP1A (FKBP prolyl isomerase 1A)
- SYP (synaptophysin)
- AQP1 (aquaporin 1 (Colton blood group))
- ADRA2C (adrenoceptor alpha 2C)
- EPHA4 (EPH receptor A4)
- ELK1 (ETS transcription factor ELK1)
- DIXDC1 (DIX domain containing 1)
- BSN (bassoon presynaptic cytomatrix protein)
- OPRD1 (opioid receptor delta 1)
- GLUL (glutamate-ammonia ligase)

Set: neuron projection terminus
The specialized, terminal region of a neuron projection such as an axon or a dendrite. (Gene Ontology, GO_0044306)
Link: http://amigo.geneontology.org/amigo/term/GO:0044306
